diffuse large B-cell lymphoma
Danio rerio, Alliance of Genome Resources disease annotations

A large B-cell lymphoma that is consisting of medium-sized to large B cells with a diffuse growth pattern.

Identifier: DOID:0050745
Synonyms: diffuse histiocytic lymphoma; diffuse histiocytic lymphomas; diffuse large cell lymphoma; diffuse large-cell lymphomas; diffuse large lymphoid lymphoma; DLBCL
Parent terms: is a large B-cell lymphoma
Evidence codes: IEA electronic annotation

Associated genes (33):
- bcl6aa (BCL6 transcription repressor aa): implicated via orthology, IEA based on BCL6 (Hsa) | marker via orthology, IEA based on BCL6 (Hsa)
- bcl6ab (BCL6A transcription repressor b): implicated via orthology, IEA based on BCL6 (Hsa) | marker via orthology, IEA based on BCL6 (Hsa)
- card11 (caspase recruitment domain family, member 11): implicated via orthology, IEA based on CARD11 (Hsa)
- cd40 (CD40 molecule, TNF receptor superfamily member 5): implicated via orthology, IEA based on CD40 (Hsa)
- cd79b (CD79b molecule, immunoglobulin-associated beta): implicated via orthology, IEA based on CD79B (Hsa)
- dicer1 (dicer 1, ribonuclease III): marker via orthology, IEA based on DICER1 (Hsa)
- ezh2 (enhancer of zeste 2 polycomb repressive complex 2 subunit): marker via orthology, IEA based on EZH2 (Hsa)
- gstm.1 (glutathione S-transferase mu, tandem duplicate 1): implicated via orthology, IEA based on GSTM1 (Hsa)
- gstm.2 (glutathione S-transferase mu tandem duplicate 2): implicated via orthology, IEA based on GSTM1 (Hsa)
- gstp1.1 (glutathione S-transferase pi 1.1): implicated via orthology, IEA based on GSTP1 (Hsa)
- gstp1.2 (glutathione S-transferase pi 1.2): implicated via orthology, IEA based on GSTP1 (Hsa)
- gstt1a (glutathione S-transferase theta 1a): implicated via orthology, IEA based on GSTT1 (Hsa)
- gstt1b (glutathione S-transferase theta 1b): implicated via orthology, IEA based on GSTT1 (Hsa)
- icam3 (intercellular adhesion molecule 3): marker via orthology, IEA based on ICAM1 (Hsa)
- il21r.1 (interleukin 21 receptor, tandem duplicate 1): implicated via orthology, IEA based on IL21R (Hsa)
- il21r.2 (interleukin 21 receptor, tandem duplicate 2): implicated via orthology, IEA based on IL21R (Hsa)
- irf4a (interferon regulatory factor 4a): marker via orthology, IEA based on IRF4 (Hsa)
- irf4b (interferon regulatory factor 4b): marker via orthology, IEA based on IRF4 (Hsa)
- irf4l (interferon regulatory factor 4 like): marker via orthology, IEA based on IRF4 (Hsa)
- mki67 (marker of proliferation Ki-67): marker via orthology, IEA based on MKI67 (Hsa)
- mthfr (methylenetetrahydrofolate reductase (NAD(P)H)): implicated via orthology, IEA based on MTHFR (Hsa)
- myd88 (MYD88 innate immune signal transduction adaptor): implicated via orthology, IEA based on MYD88 (Hsa)
- nfkbiaa (nuclear factor of kappa light polypeptide gene enhancer in B-cells inhibitor, alpha a): implicated via orthology, IEA based on NFKBIA (Hsa)
- nfkbiab (nuclear factor of kappa light polypeptide gene enhancer in B-cells inhibitor, alpha b): implicated via orthology, IEA based on NFKBIA (Hsa)
- prdm1a (PR domain containing 1a, with ZNF domain): marker via orthology, IEA based on PRDM1 (Hsa)
- prdm1b (PR domain containing 1b, with ZNF domain): marker via orthology, IEA based on PRDM1 (Hsa)
- prdm1c (PR domain containing 1c, with ZNF domain): marker via orthology, IEA based on PRDM1 (Hsa)
- si:dkey-24p1.1 (si:dkey-24p1.1): implicated via orthology, IEA based on CD22 (Hsa)
- si:dkey-27j5.8 (si:dkey-27j5.8): implicated via orthology, IEA based on CD22 (Hsa)
- smurf2 (SMAD specific E3 ubiquitin protein ligase 2): implicated via orthology, IEA based on Smurf2 (Mmu)
- tp53 (tumor protein p53): implicated via orthology, IEA based on Trp53 (Mmu)
- zgc:171470 (zgc:171470): implicated via orthology, IEA based on CD22 (Hsa)
- zmp:0000001289 (zmp:0000001289): implicated via orthology, IEA based on CD22 (Hsa)
